Compound: HALOPERIDOL LACTATE
Species: Homo sapiens
Database: DGIdb

Targets (4):
- DRD2 (dopamine receptor D2): inverse agonist; ChEMBL
- DRD3 (dopamine receptor D3): inverse agonist; ChEMBL
- DRD4 (dopamine receptor D4): inverse agonist; ChEMBL
- HTR2A (5-hydroxytryptamine receptor 2A): inhibitor; ChEMBL
